Module: M15.104
Species: Homo sapiens
Database: BloodGen3 blood transcription modules
Module aggregate: A33
Method: co-expression across 16 blood transcriptome conditions

Genes (17):
CBX3, ESPL1, EVI2A, FGFR1OP2, FTH1P11, FTH1P12, FXN, GLUD2, LHX6, MID1, MYH4, NNMT, PDE8A, RAB35, RNF167, SEPHS2, TRIM49
